Organism: Homo sapiens
Source: TFLink, small- and large-scale evidence (part 1 of 3)

Targets (9655):
A2ML1, AAAS, AACS, AADAT, AAK1, AAMP, AAR2, AARD, AARS1, AARSD1, AASDH, AASDHPPT, AASS, AATF, ABAT, ABCA1, ABCA13, ABCA3, ABCA5, ABCA8, ABCB1, ABCB10, ABCB4, ABCB5, ABCB6,
ABCB7, ABCC10, ABCC11, ABCC3, ABCC5, ABCC8, ABCC9, ABCD1, ABCD3, ABCD4, ABCE1, ABCF1, ABCF2, ABCF3, ABCG1, ABCG2, ABCG4, ABHD10, ABHD12, ABHD12B, ABHD14A, ABHD14A-ACY1, ABHD14B, ABHD16A, ABHD17C,
ABHD2, ABHD3, ABHD6, ABI2, ABITRAM, ABL1, ABL2, ABLIM1, ABLIM2, ABLIM3, ABRA, ABRACL, ABRAXAS1, ABT1, ABTB1, ABTB3, ACAA1, ACACA, ACACB, ACAD10, ACAD11, ACAD8, ACAD9, ACADM, ACADVL,
ACAP2, ACAT1, ACAT2, ACBD3, ACBD6, ACBD7, ACCS, ACE, ACER1, ACER3, ACHE, ACIN1, ACKR1, ACKR2, ACKR3, ACLY, ACO2, ACOT11, ACOT13, ACOT8, ACOT9, ACOX1, ACOX2, ACOX3, ACOXL,
ACP2, ACP6, ACRBP, ACSBG1, ACSF3, ACSL1, ACSL3, ACSL4, ACSL6, ACSM3, ACSM5, ACSS2, ACTA2, ACTB, ACTC1, ACTG1, ACTG2, ACTL7B, ACTL8, ACTMAP, ACTN1, ACTN2, ACTN3, ACTR10, ACTR2,
ACTR3, ACTR3B, ACTR6, ACTR8, ACVR1, ACVR1B, ACVR2B, ACVRL1, ACY1, ACYP1, ADA2, ADAM10, ADAM12, ADAM15, ADAM18, ADAM19, ADAM2, ADAM22, ADAM23, ADAM28, ADAM29, ADAM30, ADAM32, ADAMTS1, ADAMTS10,
ADAMTS13, ADAMTS15, ADAMTS17, ADAMTS20, ADAMTS3, ADAMTS6, ADAMTS7, ADAMTSL1, ADAMTSL2, ADAMTSL3, ADAR, ADARB1, ADARB2, ADAT1, ADAT3, ADCK1, ADCY1, ADCY10, ADCY2, ADCY3, ADCY4, ADCY5, ADCY6, ADCY7, ADCYAP1,
ADD1, ADD2, ADD3, ADGRA2, ADGRB1, ADGRB2, ADGRB3, ADGRD1, ADGRE2, ADGRE5, ADGRF2P, ADGRF3, ADGRG1, ADGRG5, ADGRL1, ADGRL2, ADGRL3, ADGRL4, ADGRV1, ADH5, ADH7, ADHFE1, ADI1, ADIPOQ, ADIRF,
ADK, ADM, ADORA1, ADORA2B, ADORA3, ADPRHL1, ADPRS, ADRB1, ADRM1, ADSS1, ADTRP, AEBP1, AEN, AFAP1, AFAP1L1, AFDN, AFF1, AFG1L, AFG2A, AFG3L2, AFMID, AFP, AFTPH, AGAP1, AGAP2,
AGAP3, AGBL1, AGBL3, AGBL5, AGER, AGFG1, AGFG2, AGK, AGL, AGO1, AGO2, AGO3, AGO4, AGPAT1, AGPAT3, AGPAT4, AGPAT5, AGPS, AGRN, AGT, AGTPBP1, AHCYL1, AHCYL2, AHI1, AHNAK,
AHRR, AHSA1, AHSA2P, AHSG, AIDA, AIFM1, AIG1, AIM2, AIMP1, AIMP2, AIP, AIRIM, AJUBA, AK2, AK4, AK5, AK6, AK7, AK8, AK9, AKAIN1, AKAP1, AKAP10, AKAP12, AKAP13,
AKAP14, AKAP19, AKAP3, AKAP7, AKAP8L, AKAP9, AKIP1, AKIRIN2, AKNA, AKNAD1, AKR1A1, AKR1B1, AKR1B15, AKR1C1, AKR1D1, AKR7A2, AKT1S1, AKT2, AKT3, AKTIP, ALAD, ALAS1, ALB, ALCAM, ALDH1A1,
ALDH1A2, ALDH1A3, ALDH1B1, ALDH1L1, ALDH1L2, ALDH2, ALDH3A2, ALDH3B2, ALDH4A1, ALDH7A1, ALDH9A1, ALDOA, ALDOC, ALG1, ALG13, ALG14, ALG1L1P, ALG3, ALG8, ALG9, ALK, ALKBH3, ALKBH8, ALLC, ALMS1,
ALOX12, ALOX15, ALOXE3, ALPK1, ALPK2, ALPK3, ALPL, ALPP, ALS2, ALS2CL, ALX4, AMBRA1, AMD1, AMFR, AMH, AMIGO2, AMMECR1, AMOTL1, AMOTL2, AMPD1, AMPD2, AMPD3, AMPH, AMT, ANAPC10,
ANAPC15, ANAPC16, ANAPC4, ANAPC5, ANAPC7, ANG, ANGEL1, ANGEL2, ANGPT2, ANGPTL2, ANGPTL6, ANGPTL8, ANK1, ANK2, ANK3, ANKAR, ANKDD1B, ANKFN1, ANKH, ANKHD1, ANKK1, ANKLE2, ANKMY2, ANKRA2, ANKRD1,
ANKRD12, ANKRD13A, ANKRD13B, ANKRD13C, ANKRD13C-DT, ANKRD16, ANKRD17, ANKRD2, ANKRD28, ANKRD29, ANKRD31, ANKRD34A, ANKRD35, ANKRD36, ANKRD40CL, ANKRD42, ANKRD44, ANKRD45, ANKRD46, ANKRD49, ANKRD50, ANKRD52, ANKRD53, ANKRD55, ANKRD6,
ANKRD62, ANKRD7, ANKRD9, ANKS1B, ANKS3, ANKS6, ANKZF1, ANLN, ANO1, ANO10, ANO3, ANO4, ANO6, ANO9, ANP32A, ANP32B, ANP32E, ANTXR2, ANTXRL, ANXA11, ANXA2, ANXA2R, ANXA3, ANXA6, ANXA8L1,
ANXA9, AOAH, AOC1, AOPEP, AOX1, AP1G1, AP1G2, AP1M1, AP1S1, AP1S2, AP1S3, AP2A1, AP2A2, AP2B1, AP2M1, AP2S1, AP3B1, AP3B2, AP3D1, AP3M1, AP3M2, AP3S2, AP4M1, AP4S1, AP5Z1,
APAF1, APBA2, APBB1, APBB2, APBB3, APC, APC2, APEX1, APEX2, APH1A, APH1B, API5, APLN, APLP1, APLP2, APMAP, APOA2, APOBEC2, APOBEC3B, APOBEC3G, APOBEC3H, APOBEC4, APOC4, APOE, APOH,
APOL4, APOM, APP, APPL2, APRT, APTX, AQP1, AQP10, AQP11, AQP4, AQP6, AQP7, AQP8, AQR, AR, ARAF, ARAP1, ARAP2, ARAP3, ARB2A, ARC, ARCN1, AREG, AREL1, ARF3,
ARF4, ARF5, ARFGAP2, ARFGEF1, ARFGEF2, ARFRP1, ARG2, ARHGAP1, ARHGAP10, ARHGAP11B, ARHGAP12, ARHGAP17, ARHGAP18, ARHGAP21, ARHGAP22, ARHGAP24, ARHGAP25, ARHGAP26, ARHGAP27, ARHGAP32, ARHGAP36, ARHGAP40, ARHGAP42, ARHGAP44, ARHGAP45,
ARHGAP5, ARHGAP9, ARHGEF1, ARHGEF10, ARHGEF10L, ARHGEF11, ARHGEF12, ARHGEF2, ARHGEF28, ARHGEF3, ARHGEF33, ARHGEF38, ARHGEF39, ARHGEF5, ARHGEF7, ARID1A, ARID1B, ARID2, ARID3B, ARID4A, ARID4B, ARID5A, ARID5B, ARIH2, ARK2N,
ARL1, ARL10, ARL15, ARL2, ARL2BP, ARL5A, ARL6, ARL8B, ARMC10, ARMC12, ARMC3, ARMC6, ARMC7, ARMC9, ARMCX1, ARMCX2, ARMCX3, ARMCX6, ARMH1, ARMH3, ARNT, ARNT2, ARPC1A, ARPC1B, ARPC2,
ARPC4-TTLL3, ARPC5, ARPC5L, ARPIN, ARPP21, ARRB1, ARRB2, ARRDC2, ARRDC3, ARRDC4, ARSB, ARSD, ARSG, ARSI, ARSK, ART3, ART4, ART5, ARVCF, ARX, ASAH1, ASAP3, ASB1, ASB13, ASB14,
ASB18, ASB2, ASB5, ASB8, ASCC1, ASCC3, ASGR1, ASH1L, ASIC1, ASIC2, ASIP, ASL, ASMTL, ASNS, ASPH, ASPHD1, ASPM, ASPN, ASPNAT, ASPSCR1, ASRGL1, ASS1, ASTE1, ASTN1, ASXL1,
ASXL2, ASXL3, ASZ1, ATAD2, ATAD2B, ATAD3A, ATAT1, ATCAY, ATF1, ATF2, ATF5, ATF6B, ATF7, ATF7-NPFF, ATF7IP, ATF7IP2, ATG101, ATG13, ATG14, ATG16L1, ATG2A, ATG2B, ATG3, ATG4B, ATG4C,
ATG4D, ATG5, ATG7, ATL2, ATL3, ATM, ATN1, ATOH1, ATOH8, ATOSA, ATOSB, ATP10D, ATP11A, ATP13A1, ATP13A3, ATP13A5, ATP1A1, ATP1A2, ATP1A4, ATP23, ATP2A1, ATP2A2, ATP2B1, ATP2B2, ATP2C1,
ATP2C2, ATP4A, ATP5F1A, ATP5F1B, ATP5F1C, ATP5IF1, ATP5MC1, ATP5MG, ATP5MJ, ATP5MK, ATP5PD, ATP5PO, ATP6AP1L, ATP6AP2, ATP6V0A1, ATP6V0A2, ATP6V0A4, ATP6V0B, ATP6V0C, ATP6V0D1, ATP6V1A, ATP6V1B1, ATP6V1B2, ATP6V1C2, ATP6V1E1,
ATP6V1F, ATP6V1G1, ATP6V1G2, ATP6V1G2-DDX39B, ATP6V1H, ATP7A, ATP7B, ATP8A1, ATP8B1, ATP8B2, ATP8B3, ATP9B, ATPAF1, ATPAF2, ATPSCKMT, ATR, ATRN, ATRX, ATXN10, ATXN2, ATXN2L, ATXN3, ATXN7, ATXN7L1, ATXN7L2,
AUH, AUNIP, AURKA, AUTS2, AVEN, AVIL, AVPI1, AVPR1A, AVPR1B, AXDND1, AXIN2, AXL, AZGP1, AZIN2, AZU1, B3GALNT2, B3GALT4, B3GALT5, B3GNT3, B3GNT5, B4GALNT1, B4GALNT3, B4GALT2, B4GALT3, B4GALT5,
B4GALT6, B4GALT7, B9D1, BABAM2, BACH1, BACH2, BAG2, BAG6, BAHD1, BAIAP2, BAMBI, BANF1, BANF2, BANK1, BANP, BAP1, BARX1, BATF, BATF2, BATF3, BAX, BAZ1B, BAZ2A, BAZ2B, BBC3,
BBIP1, BBOF1, BBS1, BBS10, BBS12, BBS2, BBS4, BBS5, BBS9, BBX, BCAM, BCAN, BCAP29, BCAP31, BCAR3, BCAS1, BCAS2, BCAS3, BCAS4, BCAT1, BCAT2, BCKDHA, BCKDK, BCL10, BCL11A,
BCL2, BCL2A1, BCL2L1, BCL2L12, BCL2L13, BCL2L14, BCL2L2, BCL3, BCL6, BCL6B, BCL7B, BCL9, BCLAF1, BCLAF3, BCO2, BCOR, BCORL1, BCR, BCS1L, BDH1, BDKRB2, BDP1, BEAN1, BECN1, BECN2,
BEND4, BEND5, BEND7, BEST1, BEST2, BEST3, BET1, BEX2, BEX5, BFAR, BFSP1, BFSP2, BHLHE40, BHMT, BHMT2, BICD1, BICD2, BICDL1, BICDL2, BID, BIK, BIN2, BIRC5, BIRC6, BIRC7,
BIVM, BKGD, BLCAP, BLM, BLMH, BLOC1S1, BLOC1S3, BLOC1S6, BLTP2, BLTP3A, BLVRA, BLVRB, BLZF1, BMAL1, BMERB1, BMI1, BMP1, BMP4, BMP7, BMP8A, BMPER, BMPR2, BMS1, BMX, BNIP1,
BNIP3L, BNIPL, BOC, BOD1, BOD1L1, BOLA1, BOLA3, BOLL, BORA, BORCS5, BPGM, BPHL, BPIFB1, BPIFB4, BPIFB6, BPNT1, BPTF, BRAF, BRAP, BRCA1, BRCA2, BRCC3, BRD1, BRD10, BRD2,
BRD3, BRD3OS, BRD4, BRD8, BRD9, BRDT, BRICD5, BRINP1, BRINP2, BRINP3, BRIX1, BRK1, BRMS1, BROX, BRPF1, BRPF3, BRSK1, BRWD1, BSCL2, BSDC1, BSG, BST1, BST2, BTAF1, BTBD1,
BTBD16, BTBD19, BTBD2, BTBD3, BTBD8, BTBD9, BTD, BTF3, BTF3L4, BTG1, BTG3, BTK, BTN1A1, BTN2A1, BTN2A2, BTN3A1, BTN3A3, BTRC, BUB1, BUB1B, BUD13, BUD23, BUD31, BYSL, BZW1,
BZW2, C10orf143, C10orf53, C10orf67, C10orf90, C11orf16, C11orf24, C11orf42, C11orf91, C11orf96, C11orf97, C12orf42, C12orf43, C12orf76, C13orf42, C14orf93, C15orf61, C16orf46, C16orf89, C16orf95, C17orf58, C18orf32, C19orf44, C19orf47, C19orf48P,
C19orf53, C19orf81, C19orf84, C1D, C1GALT1C1L, C1orf105, C1orf116, C1orf141, C1orf162, C1orf167, C1orf185, C1orf198, C1orf210, C1orf52, C1orf54, C1orf56, C1orf74, C1orf87, C1QA, C1QL4, C1QTNF1, C1QTNF3, C1QTNF6, C1QTNF9B, C1RL,
C1S, C2, C20orf141, C21orf58, C21orf91, C22orf23, C22orf31, C22orf42, C22orf46P, C2CD2, C2CD2L, C2CD3, C2CD4A, C2CD5, C2orf42, C2orf81, C2orf92, C3, C3orf18, C3orf38, C3orf52, C3orf62, C3orf85, C4A, C4orf33,
C4orf36, C4orf50, C4orf51, C5, C5AR1, C5AR2, C5orf15, C5orf22, C5orf24, C5orf47, C5orf58, C5orf63, C6orf136, C6orf141, C6orf163, C6orf47, C6orf52, C6orf58, C6orf62, C8orf44, C8orf48, C8orf82, C9orf43, C9orf72, C9orf78,
CA13, CA14, CA2, CA4, CA5B, CA9, CAAP1, CAB39, CABIN1, CABLES1, CACHD1, CACNA1A, CACNA1C, CACNA1D, CACNA1E, CACNA1G, CACNA1H, CACNA2D1, CACNA2D4, CACNB1, CACNB2, CACNB3, CACNB4, CACNG2, CACNG5,
CACNG6, CACNG7, CACUL1, CACYBP, CAD, CADM1, CADM2, CADM4, CAGE1, CALB1, CALCA, CALCB, CALCOCO1, CALCOCO2, CALCR, CALD1, CALHM3, CALHM4, CALHM6, CALM1, CALM2, CALM3, CALML5, CALN1, CAMK1,
CAMK1D, CAMK2A, CAMK2B, CAMK2D, CAMK2G, CAMK2N1, CAMK4, CAMKK1, CAMKK2, CAMKMT, CAMP, CAMSAP1, CAMTA1, CAMTA2, CAND1, CANT1, CANX, CAP1, CAPG, CAPN1, CAPN12, CAPN13, CAPN14, CAPN2, CAPN3,
CAPN5, CAPN7, CAPN8, CAPNS1, CAPRIN1, CAPRIN2, CAPS2, CAPZA1, CAPZA2, CAPZB, CARD10, CARD11, CARD14, CARD8, CARF, CARHSP1, CARINH, CARM1, CARMIL1, CARNMT1, CARS1, CARS2, CASC3, CASD1, CASP10,
CASP2, CASP3, CASP4, CASP6, CASP8, CASP9, CASR, CASS4, CAST, CASTOR2, CASTOR3P, CASZ1, CAT, CATSPER2, CATSPERB, CATSPERE, CATSPERG, CAV1, CAV2, CAVIN3, CBARP, CBFA2T2, CBFB, CBL, CBLB,
CBLC, CBLL1, CBLN2, CBLN4, CBR4, CBX1, CBX2, CBX3, CBX4, CBX5, CBX7, CBX8, CBY1, CC2D1A, CC2D2A, CCAR1, CCAR2, CCDC106, CCDC107, CCDC12, CCDC125, CCDC126, CCDC127, CCDC13, CCDC134,
CCDC136, CCDC14, CCDC140, CCDC144A, CCDC144NL, CCDC146, CCDC150, CCDC152, CCDC157, CCDC159, CCDC163, CCDC171, CCDC172, CCDC174, CCDC179, CCDC180, CCDC181, CCDC182, CCDC183, CCDC184, CCDC192, CCDC194, CCDC200, CCDC22, CCDC28A,
CCDC28A-AS1, CCDC28B, CCDC3, CCDC32, CCDC33, CCDC38, CCDC39, CCDC42, CCDC43, CCDC47, CCDC50, CCDC51, CCDC57, CCDC59, CCDC61, CCDC63, CCDC66, CCDC69, CCDC7, CCDC74A, CCDC74B, CCDC8, CCDC81, CCDC83, CCDC85C,
CCDC88A, CCDC9, CCDC90B, CCDC91, CCDC92, CCDC93, CCDC97, CCER2, CCHCR1, CCK, CCKBR, CCL13, CCL15-CCL14, CCL16, CCL18, CCL2, CCL22, CCL23, CCL28, CCM2, CCM2L, CCN1, CCN2, CCN3, CCNB1,
CCNB2, CCNB3, CCNC, CCND1, CCND2, CCND3, CCNDBP1, CCNE1, CCNE2, CCNF, CCNG1, CCNG2, CCNI, CCNJL, CCNL1, CCNL2, CCNT1, CCNT2, CCNY, CCNYL1, CCP110, CCR5, CCR6, CCRL2, CCS,
CCSAP, CCSER1, CCSER2, CCT2, CCT5, CCT6A, CCT6B, CCT8, CCZ1, CCZ1B, CD101, CD14, CD151, CD163L1, CD164, CD19, CD1E, CD226, CD244, CD247, CD27, CD276, CD300LB, CD300LF, CD300LG,
CD302, CD33, CD36, CD37, CD3G, CD44, CD46, CD52, CD55, CD59, CD63, CD72, CD79A, CD81, CD82, CD83, CD8A, CD8B2, CD9, CD99, CDAN1, CDC123, CDC14A, CDC14B, CDC20,
CDC23, CDC25A, CDC25B, CDC25C, CDC26, CDC27, CDC37, CDC42, CDC42BPA, CDC42BPB, CDC42EP4, CDC42EP5, CDC42SE1, CDC42SE2, CDC45, CDC50A, CDC6, CDC7, CDC73, CDCA3, CDCA4, CDCA7L, CDCP1, CDCP2, CDH1,
CDH10, CDH12, CDH13, CDH18, CDH2, CDH23, CDH24, CDH26, CDH3, CDH5, CDH9, CDHR1, CDHR2, CDHR3, CDIP1, CDIPT, CDK1, CDK12, CDK13, CDK14, CDK15, CDK16, CDK17, CDK18, CDK2,
CDK2AP1, CDK4, CDK5RAP1, CDK5RAP2, CDK5RAP3, CDK6, CDKAL1, CDKL1, CDKL3, CDKN1A, CDKN1B, CDKN2A, CDKN2C, CDKN2D, CDNF, CDON, CDV3, CDYL, CDYL2, CEACAM1, CEACAM16, CEACAM19, CEACAM21, CEACAM4, CEBPZ,
CEBPZOS, CECR2, CELA2A, CELA3A, CELA3B, CELF1, CELF2, CELF3, CELF4, CELF5, CELSR1, CEMIP, CEMIP2, CENATAC, CEND1, CENPC, CENPE, CENPF, CENPL, CENPN, CENPS-CORT, CENPT, CENPU, CENPW, CEP104,
CEP112, CEP120, CEP126, CEP131, CEP15, CEP164, CEP170, CEP192, CEP20, CEP250, CEP41, CEP43, CEP44, CEP55, CEP57, CEP57L1, CEP63, CEP72, CEP76, CEP85, CEP85L, CEP95, CEP97, CERCAM, CERS2,
CERS3, CERS5, CERT1, CES2, CES3, CETN3, CETP, CFAP119, CFAP144, CFAP161, CFAP221, CFAP251, CFAP263, CFAP276, CFAP298, CFAP298-TCP10L, CFAP300, CFAP418, CFAP43, CFAP44, CFAP53, CFAP57, CFAP61, CFAP65, CFAP69,
CFAP70, CFAP95, CFAP96, CFAP97, CFAP97D1, CFAP97D2, CFAP99, CFB, CFDP1, CFHR5, CFLAR, CFTR, CGA, CGB2, CGB7, CGGBP1, CGN, CHAF1B, CHAMP1, CHCHD2, CHCHD3, CHCHD6, CHCHD7, CHCT1, CHD1L,
CHD2, CHD3, CHD4, CHD7, CHD8, CHD9, CHEK1, CHEK2, CHFR, CHI3L2, CHIC1, CHIT1, CHKA, CHL1, CHLSN, CHML, CHMP1B, CHMP2B, CHMP3, CHMP7, CHN2, CHORDC1, CHP1, CHPF, CHPF2,
CHPT1, CHRAC1, CHRD, CHRDL2, CHRM3, CHRNA1, CHRNA2, CHRNA3, CHRNA5, CHRNA7, CHRNA9, CHRNB1, CHRNB4, CHST11, CHST15, CHST3, CHST9, CHSY1, CHTOP, CIAO1, CIAO2A, CIAO2B, CIAPIN1, CIART, CIB4,
CIBAR1, CIC, CIITA, CILP, CIMAP1C, CIMAP1D, CIMAP3, CIMIP1, CIMIP2C, CIMIP4, CIMIP5, CINP, CIP2A, CIRBP, CIRSR, CISD1, CISD2, CISD3, CISH, CIT, CITED1, CIZ1, CKAP5, CKB, CKM,
CKMT2, CLASP1, CLASP2, CLASRP, CLCC1, CLCN1, CLCN2, CLCN3, CLDN11, CLDN12, CLDN14, CLDN18, CLDN4, CLDN6, CLDN7, CLEC16A, CLEC17A, CLEC18A, CLEC18B, CLEC18C, CLEC1A, CLEC3B, CLEC4C, CLEC4D, CLEC4E,
CLEC4F, CLEC4G, CLEC9A, CLHC1, CLIC1, CLIC4, CLIC5, CLINT1, CLIP1, CLIP2, CLIP4, CLK1, CLK2, CLK3, CLK4, CLMN, CLN3, CLN6, CLN8, CLNS1A, CLP1, CLPB, CLPP, CLPS, CLPSL1,
CLPSL2, CLPTM1, CLPTM1L, CLSPN, CLSTN1, CLSTN3, CLTA, CLTC, CLTCL1, CLU, CLUH, CLUL1, CLVS1, CLXN, CMAS, CMBL, CMC2, CMC4, CMIP, CMKLR1, CMKLR2, CMPK1, CMPK2, CMTM1, CMTM6,
CMTM7, CMTR1, CNBD2, CNDP1, CNDP2, CNEP1R1, CNFN, CNGA1, CNGA2, CNGA3, CNIH3, CNIH4, CNN2, CNN3, CNNM2, CNNM4, CNOT1, CNOT10, CNOT12, CNOT2, CNOT4, CNOT6L, CNOT7, CNOT8, CNOT9,
CNPPD1, CNPY1, CNPY2, CNPY4, CNR1, CNR2, CNST, CNTD1, CNTN2, CNTNAP2, CNTNAP4, CNTRL, CNTROB, COA1, COA3, COA4, COA6, COASY, COBL, COG2, COG4, COG8, COL11A1, COL13A1, COL14A1,
COL15A1, COL16A1, COL17A1, COL19A1, COL1A1, COL1A2, COL20A1, COL21A1, COL22A1, COL23A1, COL25A1, COL27A1, COL28A1, COL3A1, COL4A1, COL4A2, COL4A3, COL4A4, COL6A3, COL8A1, COLEC12, COLGALT1, COLGALT2, COLQ, COMMD1,
COMMD10, COMMD2, COMMD4, COMMD5, COMMD6, COMMD9, COMT, COP1, COPA, COPB1, COPE, COPG1, COPS3, COPS4, COPS5, COPS7B, COPS8, COPZ1, COPZ2, COQ10A, COQ10B, COQ3, COQ4, COQ5, COQ6,
COQ7, COQ8A, COQ9, CORIN, CORO1C, CORO2B, CORO7, COX10, COX11, COX17, COX4I1, COX5A, COX5B, COX6A1, COX7A1, COX7A2, COX7A2L, COX7B, COXFA4, CPA4, CPA5, CPAMD8, CPB1, CPD, CPEB1,
CPEB2, CPEB3, CPEB4, CPED1, CPLANE1, CPLX1, CPLX2, CPM, CPN1, CPNE1, CPNE2, CPNE3, CPNE7, CPNE8, CPOX, CPPED1, CPQ, CPS1, CPSF3, CPSF4, CPSF7, CPT1A, CPT1C, CPT2, CR1,
CR1L, CRABP2, CRACD, CRACDL, CRACR2A, CRADD, CRAMP1, CRAT, CRCP, CREB1, CREB3L1, CREB3L2, CREB3L4, CREB5, CREBBP, CREBRF, CREBZF, CREG1, CRELD1, CREM, CRHR1, CRIM1, CRIP2, CRIPT, CRIPTO,
CRISP2, CRISPLD2, CRKL, CRLF3, CRLS1, CRNKL1, CROCC, CROT, CRTAC1, CRTC1, CRTC2, CRTC3, CRX, CRY2, CRYAB, CRYBA1, CRYBA2, CRYBG2, CRYBG3, CRYGC, CRYGN, CRYM, CRYZL1, CS, CSAD,
CSDE1, CSE1L, CSF1, CSF1R, CSF2RB, CSF3R, CSGALNACT1, CSK, CSMD2, CSMD3, CSNK1A1, CSNK1D, CSNK1E, CSNK1G1, CSNK2A1, CSNK2A2, CSNK2B, CSPP1, CSRNP1, CSRNP2, CSRP1, CSRP3, CST11, CST2, CST3,
CST5, CST6, CST8, CST9L, CSTF1, CSTF2, CSTPP1, CT62, CTAGE1, CTBP2, CTBS, CTCF, CTCFL, CTDNEP1, CTDP1, CTDSP1, CTDSP2, CTDSPL2, CTHRC1, CTLA4, CTNNA1, CTNNA2, CTNNAL1, CTNNB1, CTNND1,
CTNND2, CTPS1, CTR9, CTRC, CTSB, CTSE, CTSV, CTTN, CTTNBP2, CTTNBP2NL, CTU2, CTXN2, CUEDC1, CUEDC2, CUL1, CUL2, CUL3, CUL4B, CUL5, CUL7, CUL9, CUTA, CUX1, CUX2, CWC15,
CWC22, CWC25, CWC27, CWF19L1, CWF19L2, CX3CL1, CX3CR1, CXADR, CXCL1, CXCL11, CXCL2, CXCL3, CXCL6, CXorf65, CXXC1, CXXC4, CXXC5, CYB561A3, CYB561D1, CYB5B, CYB5D1, CYB5D2, CYB5R5, CYFIP1, CYFIP2,
CYLD, CYP19A1, CYP1A1, CYP1A2, CYP21A2, CYP24A1, CYP26B1, CYP27A1, CYP27B1, CYP27C1, CYP2A13, CYP2A7, CYP2D6, CYP2E1, CYP2F1, CYP2J2, CYP2R1, CYP2U1, CYP3A43, CYP3A7, CYP46A1, CYP4A11, CYP4A22, CYP4F11, CYP4F12,
CYP4F2, CYP4F3, CYP4F8, CYP4V2, CYP51A1, CYP8B1, CYREN, CYRIB, CYS1, CYSTM1, CYTH1, CYTH3, CYTH4, CYTIP, CYTL1, CYYR1, CZIB, DAAM1, DAAM2, DAB1, DAB2IP, DACH1, DACT1, DACT3, DAD1,
DAG1, DAGLB, DAND5, DAO, DAP3, DAPK1, DAPK2, DAPK3, DAPL1, DARS2, DAW1, DAXX, DAZAP1, DAZAP2, DBF4B, DBNDD1, DBNL, DBP, DBT, DBX1, DBX2, DCAF11, DCAF13, DCAF15, DCAF17,
DCAF6, DCAF8, DCBLD1, DCDC2B, DCLK1, DCLK2, DCLRE1A, DCLRE1C, DCP1A, DCPH1, DCPS, DCST2, DCTN1, DCTN2, DCTN3, DCTN4, DCTN5, DCTPP1, DCUN1D2, DCUN1D3, DCUN1D5, DDAH2, DDB1, DDB2, DDC,
DDHD1, DDHD2, DDI2, DDIAS, DDIT3, DDO, DDOST, DDR1, DDX1, DDX11, DDX17, DDX18, DDX19A, DDX19B, DDX20, DDX21, DDX23, DDX25, DDX27, DDX39A, DDX39B, DDX3X, DDX42, DDX46, DDX47,
DDX49, DDX5, DDX50, DDX52, DDX54, DDX55, DDX56, DDX59, DDX6, DDX60, DDX60L, DEAF1, DECR1, DECR2, DEDD, DEF6, DEFA6, DEFB124, DEFB129, DEFB131B, DEFB133, DEGS1, DEK, DELE1, DEMA1,
DENND1A, DENND1B, DENND1C, DENND2A, DENND2B, DENND2C, DENND2D, DENND3, DENND4B, DENND4C, DENND5A, DENND5B, DENND6A, DENND6B, DENR, DEPDC1, DEPDC1B, DEPDC4, DEPDC5, DERA, DERL2, DES, DESI1, DEUP1, DFFA,
DGCR2, DGCR6L, DGCR8, DGKA, DGKB, DGKD, DGKG, DGKH, DGKI, DGKZ, DGLUCY, DGUOK, DHCR7, DHDDS, DHDH, DHFR, DHFR2, DHODH, DHPS, DHRS1, DHRS12, DHRS2, DHRS3, DHRS7B, DHRS9,
DHRSX, DHTKD1, DHX15, DHX32, DHX36, DHX37, DHX38, DHX40, DHX58, DHX9, DIAPH1, DICER1, DIDO1, DIMT1, DIP2A, DIP2B, DIP2C, DIPK1A, DIPK1B, DIPK2B, DIRAS3, DISC1, DIXDC1, DKFZp313A047, DKK2,
DKK3, DKKL1, DLAT, DLC1, DLD, DLEU1, DLEU7, DLG1, DLG2, DLG4, DLG5, DLGAP1, DLGAP2, DLGAP4, DLGAP5, DLK2, DLL3, DLL4, DLX1, DLX4, DLX6, DMAC2, DMAC2L, DMAP1, DMBX1,
DMC1, DMGDH, DMKN, DMRT3, DMRTC2, DMTN, DMXL1, DMXL2, DNA2, DNAAF1, DNAAF19, DNAAF5, DNAAF9, DNAH1, DNAH10, DNAH10OS, DNAH11, DNAH14, DNAH17, DNAH2, DNAH3, DNAH5, DNAH6, DNAH7, DNAH8,
DNAI1, DNAI3, DNAI4, DNAI7, DNAJA2, DNAJA3, DNAJA4, DNAJB12, DNAJB13, DNAJB2, DNAJB4, DNAJB5, DNAJB6, DNAJC10, DNAJC11, DNAJC12, DNAJC13, DNAJC14, DNAJC16, DNAJC17, DNAJC18, DNAJC2, DNAJC21, DNAJC24, DNAJC25,
DNAJC25-GNG10, DNAJC27, DNAJC28, DNAJC4, DNAJC5G, DNAJC6, DNAJC7, DNAL1, DNAL4, DNALI1, DNASE1, DNASE1L1, DNASE1L3, DNHD1, DNM1, DNM1L, DNM2, DNMT1, DNMT3A, DNPEP, DNTT, DNTTIP2, DOC2A, DOCK11, DOCK2,
DOCK4, DOCK5, DOCK6, DOCK7, DOCK8, DOCK9, DOK2, DOK3, DOK4, DOK6, DOLK, DONSON, DOP1A, DORIP1, DPCD, DPF1, DPF2, DPF3, DPH1, DPH5, DPP4, DPP6, DPP8, DPP9, DPPA4,
DPY19L1, DPY19L4, DPYS, DPYSL2, DPYSL3, DQX1, DR1, DRAM1, DRC11, DRC3, DRC7, DRC8, DRC9, DRD2, DRG1, DRG2, DROSHA, DSC2, DSCAM, DSCR4, DSCR8, DSE, DSP, DSTN, DSTYK,
DTD1, DTL, DTNA, DTNB, DTNBP1, DTX1, DTX2, DTX3, DTX4, DUOX1, DUS2, DUS4L, DUSP10, DUSP11, DUSP13B, DUSP14, DUSP15, DUSP18, DUSP21, DUSP22, DUSP29, DUSP6, DVL2, DVL3, DXO,
DYDC1, DYDC2, DYM, DYNC1H1, DYNC1I2, DYNC1LI1, DYNC1LI2, DYNC2H1, DYNC2I1, DYNC2LI1, DYNLL1, DYNLL2, DYNLRB1, DYNLT4, DYNLT5, DYRK1A, DYRK1B, DYRK2, DYRK3, DYSF, DZANK1, DZIP1, DZIP1L, DZIP3, E2F3,
E2F4, E2F5, E2F6, E2F8, EAF1, EARS2, EBAG9, EBF1, EBF4, EBNA1BP2, EBPL, ECD, ECE1, ECE2, ECH1, ECHDC1, ECHDC2, ECI2, ECPAS, ECRG4, ECSCR, ECSIT, ECT2, EDARADD, EDDM13,
EDDM3B, EDEM1, EDEM2, EDEM3, EDN1, EDNRB, EDRF1, EEA1, EED, EEF1A1, EEF1A2, EEF1AKMT2, EEF1AKMT4, EEF1AKMT4-ECE2, EEF1B2, EEF1E1, EEF2K, EEIG1, EEIG2, EEPD1, EFCAB10, EFCAB12, EFCAB14, EFCAB7, EFCAB8,
EFEMP1, EFEMP2, EFHB, EFHC1, EFHD1, EFL1, EFNA1, EFNA3, EFNA5, EFR3A, EFR3B, EFTUD2, EGFL7, EGFL8, EGFLAM, EGFR, EGLN2, EGLN3, EGR1, EGR2, EHBP1, EHD1, EHD2, EHD4, EHF,
EHHADH, EHMT1, EHMT2, EID3, EIF1, EIF1AD, EIF1B, EIF2AK1, EIF2AK2, EIF2AK3, EIF2AK4, EIF2B1, EIF2B3, EIF2B5, EIF2D, EIF2S1, EIF2S3, EIF2S3B, EIF3B, EIF3D, EIF3E, EIF3H, EIF3J, EIF3K, EIF3M,
EIF4A1, EIF4A2, EIF4E, EIF4E2, EIF4E3, EIF4EBP3, EIF4ENIF1, EIF4G1, EIF5, EIF5B, EIPR1, ELAC1, ELAPOR1, ELAVL1, ELAVL2, ELF1, ELF2, ELF3, ELF4, ELF5, ELFN2, ELK1, ELK3, ELK4, ELL2,
ELMO1, ELMO2, ELMOD3, ELN, ELOC, ELOF1, ELOVL1, ELOVL2, ELOVL6, ELP1, ELP2, ELP5, EMB, EMC1, EMC2, EMC3, EMC4, EMC8, EMC9, EMCN, EME1, EMG1, EMILIN2, EML1, EML2,
EML3, EML4, EML5, EML6, EMP3, EMSY, EMX1, EMX2, EN1, ENAH, ENC1, ENDOU, ENG, ENKUR, ENO3, ENOSF1, ENPP1, ENPP3, ENPP5, ENSA, ENTPD1, ENTPD3, ENTPD4, ENTPD6, ENTPD7,
ENTR1, ENTREP1, ENTREP2, EOGT, EOLA1, EOLA2, EP300, EP400, EP400P1, EPAS1, EPB41, EPB41L1, EPB41L2, EPB41L3, EPB41L4A, EPB41L4B, EPB41L5, EPB42, EPC1, EPC2, EPCAM, EPCIP, EPG5, EPHA10, EPHA2,
EPHA3, EPHA4, EPHA5, EPHA7, EPHA8, EPHB1, EPHB2, EPHB4, EPHB6, EPHX1, EPHX3, EPM2AIP1, EPN3, EPPK1, EPRS1, EPS15, EPS8, EPS8L1, EPS8L2, EPS8L3, EPSTI1, ERAL1, ERAP1, ERBB2, ERBB3,
ERBIN, ERC1, ERC2, ERCC1, ERCC2, ERCC3, ERCC4, ERCC5, ERCC6, ERCC6L, ERCC6L2, ERCC8, EREG, ERG, ERGIC3, ERH, ERI1, ERI2, ERI3, ERICH1, ERICH2, ERICH4, ERICH5, ERICH6, ERICH6B,
ERMAP, ERMARD, ERN1, ERN2, ERO1A, ERRFI1, ERV3-1, ERVK3-1, ERVW-1, ESAM, ESCO1, ESPL1, ESPN, ESR1, ESR2, ESRP2, ESRRA, ESRRB, ESRRG, ESS2, ESYT1, ESYT3, ETAA1, ETF1, ETFA,
ETFBKMT, ETFDH, ETNK1, ETNK2, ETS1, ETS2, ETV1, ETV2, ETV3, ETV4, ETV5, ETV6, ETV7, EVA1A, EVA1B, EVC, EVC2, EVL, EXD1, EXO1, EXO5, EXOC1, EXOC1L, EXOC2, EXOC3,
EXOC3L2, EXOC4, EXOC6, EXOC6B, EXOC7, EXOSC1, EXOSC10, EXOSC2, EXOSC3, EXOSC4, EXOSC5, EXOSC7, EXOSC8, EXOSC9, EXPH5, EXT2, EXTL3, EYA1, EYA2, EYA3, EZH1, EZR, F11R, F2, F3,
F8, FA2H, FAAH, FABP3, FADS1, FADS2, FAF1, FAF2, FAH, FAHD2A, FAIM2, FAM107A, FAM107B, FAM110A, FAM111B, FAM114A1, FAM114A2, FAM117A, FAM120A, FAM120AOS, FAM120B, FAM120C, FAM131B, FAM133A, FAM133B,
FAM135A, FAM13A, FAM13B, FAM13C, FAM149B1, FAM151B, FAM153B, FAM156A, FAM161A, FAM161B, FAM162A, FAM170B, FAM171A1, FAM174B, FAM174C, FAM177A1, FAM177B, FAM178B, FAM180A, FAM182B, FAM184A, FAM185A, FAM186A, FAM186B, FAM187A,
FAM187B, FAM193A, FAM193B, FAM194C, FAM20B, FAM216A, FAM217A, FAM219B, FAM220A, FAM221A, FAM221B, FAM222B, FAM227A, FAM228B, FAM229B, FAM234A, FAM3A, FAM3C, FAM3D, FAM47B, FAM47C, FAM47E, FAM53C, FAM76A, FAM76B,
FAM78A, FAM81A, FAM86C1P, FAM89A, FAM8A1, FAM91A1, FAM9A, FAN1, FANCA, FANCB, FANCC, FANCD2, FANCG, FANCI, FANCL, FANCM, FANK1, FARP1, FARP2, FARSB, FAS, FASTKD1, FASTKD2, FASTKD3, FASTKD4,
FASTKD5, FAT1, FAT2, FAT3, FAXC, FAXDC2, FBF1, FBH1, FBLIM1, FBLL1, FBLN1, FBLN2, FBLN5, FBLN7, FBN2, FBN3, FBP1, FBRSL1, FBXL12, FBXL13, FBXL14, FBXL17, FBXL20, FBXL22, FBXL3,
FBXL4, FBXL5, FBXL9P, FBXO10, FBXO11, FBXO15, FBXO16, FBXO17, FBXO21, FBXO22, FBXO24, FBXO25, FBXO27, FBXO28, FBXO30, FBXO32, FBXO36, FBXO38, FBXO44, FBXO45, FBXO46, FBXO47, FBXO6, FBXO9, FBXW10B,
FBXW11, FBXW2, FBXW4, FBXW7, FBXW8, FBXW9, FCAMR, FCER1G, FCF1, FCGR2A, FCGR3A, FCGR3B, FCHO1, FCHO2, FCHSD1, FCHSD2, FCN1, FCRL1, FCRL3, FCRL4, FCRL5, FCRL6, FCRLB, FCSK, FDFT1,
FDX1, FDXR, FEN1, FERMT2, FERRY3, FEV, FEZ1, FEZ2, FEZF1, FFAR2, FGB, FGD2, FGD3, FGD4, FGD6, FGF10, FGF5, FGF8, FGF9, FGFBP2, FGFR1, FGFR1OP2, FGFR2, FGFR4, FGL1,
FGL2, FHAD1, FHIP1B, FHIP2A, FHL1, FHL2, FHL3, FHOD3, FIBIN, FICD, FIG4, FILIP1, FIRRM, FIS1, FIZ1, FJX1, FKBP10, FKBP11, FKBP14, FKBP15, FKBP1C, FKBP3, FKBP4, FKBP5, FKBP7,
FKBP8, FKBP9, FKBPL, FKTN, FLACC1, FLAD1, FLCN, FLI1, FLII, FLNB, FLOT2, FLRT2, FLRT3, FLT1, FLT3, FLT3LG, FLVCR1, FLYWCH2, FMN1, FMN2, FMO1, FMO5, FMOD, FMR1, FNBP1,
FNBP1L, FNBP4, FNDC1, FNDC3A, FNDC4, FNDC5, FNIP2, FNTA, FNTB, FOLH1, FOS, FOSL2, FOXB1, FOXB2, FOXC1, FOXD1, FOXD3, FOXD4L5, FOXJ1, FOXJ2, FOXJ3, FOXK2, FOXM1, FOXN3, FOXN4,
FOXO3, FOXO4, FOXP1, FOXP2, FOXP3, FOXP4, FOXR1, FOXRED1, FPGS, FRA10AC1, FRAS1, FRAT2, FREM1, FREM2, FRG1, FRMD4A, FRMD4B, FRMD5, FRMD7, FRMPD1, FRMPD2, FRMPD3, FRMPD4, FRRS1, FRRS1L,
FRS2, FRS3, FRYL, FSCN3, FSD1L, FST, FSTL1, FSTL4, FTMT, FTO, FTSJ1, FUBP1, FUCA2, FUNDC2, FUOM, FURIN, FUS, FUT3, FUT4, FUT5, FUT9, FXN, FXR2, FXYD1, FXYD4,
FXYD5, FXYD6, FXYD7, FYCO1, FYN, FYRD1, FZD1, FZD2, FZD5, FZR1, G2E3, G3BP2, G6PC3, G6PD, GAA, GAB1, GAB2, GABARAP, GABARAPL1, GABARAPL2, GABBR1, GABBR2, GABPB2, GABRA1, GABRA2,
GABRB2, GABRB3, GABRE, GABRG3, GABRP, GABRR2, GAD1, GADD45B, GADD45G, GAL3ST1, GALK2, GALM, GALNT1, GALNT10, GALNT11, GALNT12, GALNT13, GALNT14, GALNT16, GALNT17, GALNT2, GALNT3, GALNT6, GALNT8, GALNT9,
GALNTL5, GALNTL6, GANAB, GANC, GAPVD1, GAR1, GAREM1, GARIN2, GARNL3, GARRE1, GART, GAS2, GAS2L2, GAS7, GATA1, GATA3, GATA4, GATA6, GATAD2A, GATAD2B, GATB, GATC, GBA1, GBGT1, GBP1,
GBP3, GBP4, GBX1, GCC1, GCC2, GCDH, GCHFR, GCK, GCKR, GCN1, GCNT1, GCNT2, GCNT3, GCSAML, GDA, GDAP1, GDAP1L1, GDF15, GDF2, GDF5, GDF5-AS1, GDF9, GDI2, GDPD1, GDPD2,
GDPD4, GDPD5, GEM, GEMIN2, GEMIN5, GEMIN6, GEMIN8, GET1, GET3, GET4, GFAP, GFI1B, GFM1, GFM2, GFPT1, GFRA2, GFRA3, GFRA4, GFY, GGA2, GGA3, GGCT, GGCX, GGH, GGNBP2,
GGPS1, GGT2P, GGT5, GGT7, GHR, GHRHR, GIGYF2, GIMAP5, GIMAP6, GIMAP7, GIMAP8, GIN1, GINS1, GINS3, GIP, GIPR, GIT1, GIT2, GJA1, GJA3, GJA5, GJB1, GJB4, GJC1, GJE1,
GK2, GK3, GK5, GKAP1, GKN2, GLB1, GLB1L, GLB1L2, GLB1L3, GLCCI1, GLCE, GLDN, GLE1, GLG1, GLI1, GLI3, GLI4, GLIPR1, GLIPR1L1, GLIPR1L2, GLIS2, GLMP, GLO1, GLOD5, GLRA1,
GLRA3, GLRX, GLRX3, GLRX5, GLS, GLS2, GLT1D1, GLT8D2, GLUL, GLYAT, GLYATL1, GLYCTK, GLYR1, GM2A, GMDS, GMEB1, GMFG, GMNN, GMPPA, GMPPB, GMPR, GNA12, GNA15, GNAI1, GNAI2

Transcription factor: WT1 (WT1 transcription factor)
